vacuolar lumen
Arabidopsis thaliana, Gene Ontology annotations

The volume enclosed within the vacuolar membrane.

Identifier: GO:0005775
Parent terms: is a intracellular organelle lumen; part of vacuole
Aspect: cellular component
Evidence codes: EXP inferred from experiment; IDA direct assay; IEA electronic annotation; ISS sequence or structural similarity

Genes annotated directly (3):
- AT1G62660 (Glycosyl hydrolases family 32 protein): located in, ISS; IEA
- ABCG19 (white-brown complex homolog 19): located in, IDA PMID:16116418
- ATBETAFRUCT4 (Glycosyl hydrolases family 32 protein): located in, EXP PMID:21899678; EXP PMID:23737500; IEA
